# acanthoic acid

Organism: Homo sapiens
Source: Harmonizome dataset CTD Gene-Chemical Interactions
Set type: chemical
Association: gene-chemical associations by manual literature curation
Measurement: association by literature curation

Genes (8):
TNF, TIMP1, NR1H3, MMP13, ACTA2, TGFB1, NFKBIA, NR1H2

Link: http://ctdbase.org/detail.go?type=chem&acc=C099958
